Disease: osteogenesis imperfecta, type 21
Species: Homo sapiens
Database: GenCC gene-disease validity submissions
Identifier: MONDO:0030861

Genes (1):
- KDELR2 (KDEL endoplasmic reticulum protein retention receptor 2): strong (autosomal recessive, Labcorp Genetics (formerly Invitae)) PMID:33053334; strong (autosomal recessive, G2P) PMID:33053334; strong (autosomal recessive, PanelApp Australia) PMID:33053334
